Organism: Mus musculus
Source: miEAA, GO Annotations indirect mature

microRNAs (1):
mmu-miR-125b-1-3p

microRNA set: Purkinje myocyte differentiation (GO:0003168)
